Organism: Homo sapiens
Source: Harmonizome dataset GeneRIF Biological Term Annotations
Set type: biological term
Association: gene-biological term associations from literature-supported statements describing functions of genes
Measurement: association by literature curation

Genes (27):
ADORA1 ADORA2A ADRB2 ATF6 CASR DDIT3 DNAJB2 EIF2AK3 ERN1 FIZ1 GRK1 GRK6 GRK7 HRH1 HTR4 IMPDH1 KAT5 MTA1 PRPF31 PRPH2 PSIP1 RHO SAG SIX3 TAS2R4
USH2A VIPR1

Set: rhodopsin
